Gene set: plasma membrane tubulation (GO:0097320)
Species: Danio rerio
Database: FishEnrichr library GO Biological Process 2018
Set type: genes annotated to a Gene Ontology biological process

Genes (10):
- fcho1 (FCH and mu domain containing endocytic adaptor 1)
- fcho2 (FCH and mu domain containing endocytic adaptor 2)
- pacsin1a (protein kinase C and casein kinase substrate in neurons 1a)
- pacsin1b (protein kinase C and casein kinase substrate in neurons 1b)
- pacsin2 (protein kinase C and casein kinase substrate in neurons 2)
- pacsin3 (protein kinase C and casein kinase substrate in neurons 3)
- sgip1a (SH3GL interacting endocytic adaptor 1a)
- sgip1b (SH3GL interacting endocytic adaptor 1b)
- si:ch211-51c14
- zgc:91999 (zgc:91999)
